# Behavioral Tic

Organism: Homo sapiens
Source: Harmonizome dataset DisGeNET Gene-Disease Associations
Set type: disease
Association: gene-disease associations curated from genetic association studies
Measurement: genetic association by data aggregation from genome-wide association and other genetic association studies

Genes (31):
- BRCA1 (BRCA1 DNA repair associated)
- MAPK1 (mitogen-activated protein kinase 1)
- GNA13 (G protein subunit alpha 13)
- HCN4 (hyperpolarization activated cyclic nucleotide gated potassium channel 4)
- F10 (coagulation factor X)
- KCNE1 (potassium voltage-gated channel subfamily E regulatory subunit 1)
- SIX1 (SIX homeobox 1)
- PROM1 (prominin 1)
- ARID2 (AT-rich interaction domain 2)
- VPS13A (vacuolar protein sorting 13 homolog A)
- BECN1 (beclin 1)
- BCR (BCR activator of RhoGEF and GTPase)
- VIM (vimentin)
- PUF60 (poly(U) binding splicing factor 60)
- STAT3 (signal transducer and activator of transcription 3)
- ZSWIM6 (zinc finger SWIM-type containing 6)
- NOS2 (nitric oxide synthase 2)
- PPARG (peroxisome proliferator activated receptor gamma)
- GATAD2B (GATA zinc finger domain containing 2B)
- SNAP25 (synaptosome associated protein 25)
- SQSTM1 (sequestosome 1)
- CD24 (CD24 molecule)
- ATP7B (ATPase copper transporting beta)
- CRKL (CRK like proto-oncogene, adaptor protein)
- PRKCI (protein kinase C iota)
- EZH2 (enhancer of zeste 2 polycomb repressive complex 2 subunit)
- NFATC2 (nuclear factor of activated T cells 2)
- ECT2 (epithelial cell transforming 2)
- ALDH1A1 (aldehyde dehydrogenase 1 family member A1)
- CD44 (CD44 molecule (IN blood group))
- MAP2K7 (mitogen-activated protein kinase kinase 7)

Link: https://www.disgenet.org/browser/0/1/0/C0278076
